PMID28766366-Compound-Scheme12-3
Homo sapiens, Probes & Drugs

Targets (5):
- CLK2 (CDC like kinase 2): biochemical pActivity 9.0
- CLK3 (CDC like kinase 3): biochemical pActivity 7.36
- DYRK1A (dual specificity tyrosine phosphorylation regulated kinase 1A): biochemical pActivity 9.0
- SFTPA1 (surfactant protein A1): biochemical pActivity 6.76
- WNT1 (Wnt family member 1): biochemical pActivity 7.24
